Gene list: astrocyte
Species: Homo sapiens
Database: Harmonizome dataset TISSUES Curated Tissue Protein Expression Evidence Scores
Description: A star-shaped cell, especially a neuroglial cell of nervous tissue. (BRENDA Tissue and Enzyme Source Ontology, BTO_0000099)
Set type: tissue
Association: protein-tissue associations by integrating evidence from manual literature curation
Measurement: association by literature curation

Genes (97):
AHNAK2, AIF1, AMOTL2, APH1A, APH1B, APOBEC3H, APRT, ASCC1, ATG16L2, ATP6V0A2, BCL2L13, BLTP2, C19orf47, CAPN2, CCL2, CD14, CD164, CD44, CDK13, CDK15, CENPU, CHRDL1, CLU, CNTNAP3B, CSNK1G3,
CXCL11, CXCR3, DDX56, DNM2, DPP9, EEF2K, FAHD1, FAM234A, FGF9, FRMD5, GAPDH, GLIPR1, HECTD4, HIF1A, HNRNPA2B1, HOOK3, HYOU1, IKBKG, KCNMA1, KIAA1549L, KIF13A, LRRN2, MACIR, MAP4K4, MTDH,
NBL1, NDUFB9, NEMF, NLRP11, NOS2, NUDT6, NXPE3, PATL1, PDCD4, PGM1, PHF20, PKM, POU5F1B, PRKAG1, PRRG1, RFX4, RIN1, RNF13, RSPO4, SACS, SDF2, SGK1, SLC46A1, SNAP47, SPRED1,
SPRED2, TMED1, TMEM102, TNC, TNFRSF19, TP53, TRIM29, TRIM34, TRIM47, TRIM6, TRIM6-TRIM34, TTC41P, TXNRD1, UBAC1, UBE2F, VCAN, VCP, VEGFC, VTI1B, WDR62, ZGRF1, ZNF660
